Gene list: pituitary gland disease
Species: Homo sapiens
Database: Harmonizome dataset DISEASES Curated Gene-Disease Association Evidence Scores
Description: An endocrine system disease that is located_in the pituitary gland. (Human Disease Ontology, DOID_53)
Set type: disease
Association: gene-disease associations by integrating evidence from manual literature curation
Measurement: association by literature curation

Genes (8):
- GLI2 (GLI family zinc finger 2)
- HESX1 (HESX homeobox 1)
- LHX3 (LIM homeobox 3)
- LHX4 (LIM homeobox 4)
- OTX2 (orthodenticle homeobox 2)
- POU1F1 (POU class 1 homeobox 1)
- PROP1 (PROP paired-like homeobox 1)
- SOX2 (SRY-box transcription factor 2)
